Phenotype: cell cycle progression in G1 phase: arrested (glucitol)
Species: Saccharomyces cerevisiae S288C
Database: Saccharomyces Genome Database phenotype annotations
Parent terms: is a cell cycle progression in G1 phase: arrested

Genes whose perturbation gives this phenotype (2):
- CDC34 (SCF E2 ubiquitin-protein ligase catalytic subunit CDC34): conditional, classical genetics, elevated temperature (37°C) PMID:17028344
- CDC53 (cullin CDC53): conditional, classical genetics, elevated temperature (37°C) PMID:17028344
